# Rlf

Organism: Mus musculus
Source: miEAA, NPInter mature

microRNAs (18):
mmu-miR-1192, mmu-miR-671-3p, mmu-miR-770-3p, mmu-miR-669f-3p, mmu-miR-30e-3p, mmu-miR-767, mmu-miR-878-3p, mmu-miR-30a-3p, mmu-miR-496a-3p, mmu-miR-30d-5p, mmu-miR-582-3p, mmu-miR-367-3p, mmu-miR-29c-3p, mmu-miR-29a-3p, mmu-miR-136-3p, mmu-miR-29b-3p, mmu-miR-384-3p, mmu-miR-30b-3p
